FAM227A (Homo sapiens): relations recorded in curated interaction databases

FAM227A interacts with ARPC1B (IntAct/BioGRID) [PMID 30021884].